Set: TG(20:4(8Z,11Z,14Z,17Z)/20:3(5Z,8Z,11Z)/20:5(5Z,8Z,11Z,14Z,17Z))
Species: Homo sapiens
Database: Harmonizome dataset HMDB Metabolites of Enzymes
Link: http://www.hmdb.ca/metabolites/HMDB55597
Set type: metabolite
Association: protein-metabolite associations by manual literature curation
Measurement: association by literature curation

Genes (34):
SLC27A1 LIPF APOA5 CPT2 PLB1 APOB CD36 APOE MOGAT2 LIPA P4HB PNLIPRP1 DGAT2 APOC3 MOGAT3 CPT1B MGLL PNPLA4 CEL CES1 PNPLA3 PNLIP LPL LIPE PNLIPRP2
DGAT1 LIPC MOGAT1 LIPG CETP CPT1A APOA1 MTTP APOA4
